# Hashimoto's encephalitis

Organism: Homo sapiens
Source: Enrichr library Rare Diseases AutoRIF ARCHS4 Predictions
Set type: genes associated with a disease
Resource: https://amp.pharm.mssm.edu/geneshot/

Genes (200):
PAQR6, DIRAS1, MAPK8IP3, ACAP3, PIP5K1C, NLRP1, SEPTIN4, ATP2B3, SPOCK2, CABP1, STMN3, ATP1A3, IQSEC3, HPCAL4, TTYH2, HPCA, CAMKK2, SYT11, SNAP91, CHRM1, MAP1A, PDZD4, CHD5, NPTXR, SPRYD3,
ARHGEF4, SIRPA, RAP1GAP, DNAJC6, PHYHIP, MAPT, LMTK1, CLIP3, KCNQ2, GPRC5B, CCK, CEND1, SLC25A23, FAM168A, THRA, SV2B, DIRAS2, CPNE6, ATP2B2, SNN, TEF, NYAP1, TOLLIP, FAM131B, FBXO41,
APBA2, GABBR1, GRIN1, TLE5, CALM3, NAPB, DGKZ, SULT4A1, NCDN, SCN2B, CPLX1, CHN1, KCNJ10, SPTBN4, ADGRB2, DLG4, TMEM151A, TSC22D4, SEPTIN5, JPH3, UNC5A, SCN1B, CARNS1, MBP, RALGDS,
SLC22A17, TMEM59L, RP5-1187M17.10, SYNGR1, WBP2, ABR, ASPNAT, KCNT1, TPPP, GNAO1, TNK2, FAM163B, IQSEC1, KCNJ9, FAIM2, VSNL1, ATP1A2, BSN, CAMK2B, OLFM1, DNAJB2, PLEKHB1, SBF1, CPLX2, RPH3A,
NDRG2, PRKAR1B, APBB1, PSD, ATP1B2, TUBB4A, MTURN, KIAA0513, GDI1, DLGAP1, SLC12A5, ABCA2, RAB6B, AIFM3, CLIP2, SYT1, CA11, PPP3R1, SLC17A7, LYNX1, RUNDC3A, PTGDS, SLC8A2, B3GAT1, PNMA8B,
CLSTN3, CBX7, SLC1A2, SYN2, CACNA1I, CAMK2A, RIMS3, DNM1, RAB3A, KCNAB2, KIF3C, SYN1, ARL8A, FBXL16, IGSF8, KCNA2, PI4KA, SLC6A7, CADM3, TMEM235, KCNJ4, LGI3, KNDC1, VAMP2, CAMTA2,
PHF24, SNPH, SLC6A17, APLP1, TMEM151B, SNAP25, AGAP2, ITPKB, SCAMP5, BRSK1, KIF1A, PACSIN1, RAPGEF4, CALM1, ITPK1, HCN2, MAPRE3, UNC13A, NDFIP1, AK5, KCNH3, LMTK3, NRXN2, ABHD8, NGEF,
STX1B, KIF5A, SNCB, NCS1, NDRG4, SUN2, ADAM11, KCNC1, SYP, CASKIN1, KCNS1, NRGN, MAPK8IP2, ANKRD24, CRTC1, PPP2R2C, MAPK8IP1, GAS7, IDS, SLC6A1, STXBP1, MAP3K10, SLC25A18, PLEKHM2, GABRD
